microRNA set: regulation of Rab protein signal transduction (GO:0032483)
Species: Mus musculus
Database: miEAA, GO Annotations indirect mature

microRNAs (37):
- mmu-miR-466e-3p
- mmu-miR-125a-5p
- mmu-miR-3110-5p
- mmu-miR-125b-5p
- mmu-miR-362-5p
- mmu-miR-297b-3p
- mmu-miR-875-3p
- mmu-miR-5114
- mmu-miR-6920-5p
- mmu-miR-466n-3p
- mmu-miR-329-3p
- mmu-miR-466f-3p
- mmu-miR-690
- mmu-miR-5133
- mmu-miR-669f-3p
- mmu-miR-489-3p
- mmu-miR-3470b
- mmu-miR-467f
- mmu-miR-362-3p
- mmu-miR-669b-3p
- mmu-miR-505-5p
- mmu-miR-1983
- mmu-miR-466q
- mmu-miR-669c-3p
- mmu-miR-6955-3p
- mmu-miR-5125
- mmu-miR-466i-3p
- mmu-miR-466a-3p
- mmu-miR-466d-3p
- mmu-miR-15a-5p
- mmu-miR-136-5p
- mmu-miR-669m-3p
- mmu-miR-467g
- mmu-miR-3471
- mmu-miR-3099-3p
- mmu-miR-3475-3p
- mmu-miR-351-5p
